Curated Gene Ontology annotations of one organism
Evidence codes: EXP inferred from experiment; ISS sequence or structural similarity

ATP hydrolysis activity (molecular function, GO:0016887)
- ACT (Actin): enables, ISS

GTP 3',8'-cyclase activity (molecular function, GO:0061798)
- CNX1 (GTP 3',8-cyclase): enables, ISS

cyclic pyranopterin monophosphate synthase activity (molecular function, GO:0061799)
- CNX2 (Cyclic pyranopterin monophosphate synthase): enables, ISS

cysteine desulfurase activity (molecular function, GO:0031071)
- NFS1 (Cysteine desulfurase): enables, ISS

molybdopterin adenylyltransferase activity (molecular function, GO:0061598)
- CNX3 (Gephyrin): enables, ISS

molybdopterin molybdotransferase activity (molecular function, GO:0061599)
- CNX3: enables, ISS

molybdopterin synthase activity (molecular function, GO:0030366)
- CNX6 (Molybdopterin synthase catalytic subunit): enables, ISS

molybdopterin-synthase adenylyltransferase activity (molecular function, GO:0061605)
- UBA4 (Adenylyltransferase and sulfurtransferase uba4): enables, ISS

molybdopterin-synthase sulfurtransferase activity (molecular function, GO:0061604)
- UBA4: enables, ISS

signal peptidase activity (molecular function, GO:0009003)
- SEC11 (Signal peptidase complex catalytic subunit SEC11): enables, ISS

cytoplasm (cellular component, GO:0005737)
- AMN1 (Antagonist of mitotic exit network protein 1): located in, ISS
- ATG13 (Autophagy-related protein 13): located in, ISS

endoplasmic reticulum membrane (cellular component, GO:0005789)
- PEX32 (Peroxisomal membrane protein PEX32): located in, EXP PMID:32665322
- PEX24 (Peroxisomal membrane protein PEX24): located in, EXP PMID:32665322
- SEC11: located in, ISS
- PEX29 (Peroxisomal membrane protein PEX29): located in, EXP PMID:32665322
- PEX23 (Peroxisomal membrane protein PEX23): located in, EXP PMID:32665322

mitochondrial matrix (cellular component, GO:0005759)
- CNX2: located in, ISS
- CNX1: located in, ISS

mitochondrion (cellular component, GO:0005739)
- NFS1: located in, ISS

nucleus (cellular component, GO:0005634)
- AMN1: located in, ISS
- NFS1: located in, ISS

peroxisomal membrane (cellular component, GO:0005778)
- PEX32: located in, EXP PMID:32665322
- PEX24: located in, EXP PMID:32665322

phagophore assembly site (cellular component, GO:0000407)
- ATG13: located in, ISS

Organism: Ogataea parapolymorpha DL-1
